Organism: Xenopus laevis
Source: Alliance of Genome Resources disease annotations
Evidence codes: IEA electronic annotation

Associated genes (13):
- mmp9.2.S (matrix metallopeptidase 9 gene 2 S homeolog): marker via orthology, IEA based on MMP9 (Hsa)
- cd151.S (CD151 molecule (Raph blood group) S homeolog): implicated via orthology, IEA based on CD151 (Hsa)
- exph5.L (exophilin 5 L homeolog): implicated via orthology, IEA based on EXPH5 (Hsa)
- cd151.L (CD151 molecule (Raph blood group) L homeolog): implicated via orthology, IEA based on CD151 (Hsa)
- klhl24.S (kelch like family member 24 S homeolog): implicated via orthology, IEA based on KLHL24 (Hsa)
- dst.L (dystonin L homeolog): implicated via orthology, IEA based on DST (Hsa)
- plec.S (plectin S homeolog): implicated via orthology, IEA based on PLEC (Hsa)
- exph5.S (exophilin 5 S homeolog): implicated via orthology, IEA based on EXPH5 (Hsa)
- plec.L (plectin L homeolog): implicated via orthology, IEA based on PLEC (Hsa)
- dst.S (dystonin S homeolog): implicated via orthology, IEA based on DST (Hsa)
- mmp9.S (matrix metallopeptidase 9 gene 1 S homeolog): marker via orthology, IEA based on MMP9 (Hsa)
- klhl24.L (kelch like family member 24 L homeolog): implicated via orthology, IEA based on KLHL24 (Hsa)
- mmp9.2.L (matrix metallopeptidase 9 gene 2 L homeolog): marker via orthology, IEA based on MMP9 (Hsa)

Disease: epidermolysis bullosa simplex
An epidermolysis bullosa that is characterized by recurrent blistering at the level of the epidermis secondary to minor trauma, which can cause limited wounds, dehydration, electrolyte abnormalities, severe infection, among other issues, and has material basis in mutation in the KRT5, KRT14, or PLEC genes, which encode keratin and plectin proteins that provide resilience in skin.
Identifier: DOID:4644
Synonyms: Epidermolysis Bullosa Simplex, Cockayne Touraine Type
Parent terms: is a epidermolysis bullosa
Child terms with annotated genes: epidermolysis bullosa simplex 5A Ogna type (2); epidermolysis bullosa simplex with muscular dystrophy (2)
